20386565-TableS1
Homo sapiens, Harmonizome dataset GeneSigDB Published Gene Signatures

Study: PMID:20386565
Link: http://genesigdb.org/genesigdb/signaturedetail.jsp?signatureId=20386565-TableS1
Set type: PubMedID
Association: gene-PubMedID associations by PubMedID of publication reporting gene signature
Measurement: association by data aggregation

Genes (632):
TRIM3, RPL5, SLC39A14, KRT17, PTCH1, ELOB, CBX1, PRKCI, TIMP3, SLC5A6, HMG20B, CDIPT, HIRA, ABCC5, AHCYL1, CYP4F2, PPID, NKX2-1, MAP2K2, UFL1, POU2F1, EPOR, SLC25A6, NBN, KAT8,
GLB1L2, HIPK3, RHOQ, MXRA5, AKAP11, RAD23B, NFIB, MGA, SLC6A7, TFAP2A, LRRFIP1, LARP1, CEBPZ, RUNDC3B, MTDH, ATP6V1B1, RBM4, ST7, PGA3, RERE, CDH3, PSEN2, COMMD4, FAM114A1, SLC35A3,
MYH11, PCBP2, VTI1B, RMND5A, DSTN, ZC3HAV1, TARS1, TRMT1, TRAM1, NBEAL2, FLNA, AP2B1, EIF4A1, KDM2A, CPSF4, PTPRU, NDUFA7, RBBP8, DIAPH1, ETHE1, SRSF6, HNRNPUL1, PTDSS1, CLASRP, ALG8,
TNFAIP8, KLF10, RPS7, G0S2, POLR2J, ITPK1, CDK2, PAX8, TRIO, ZC3H4, PRKAR1A, WWC1, CKAP4, SWAP70, ERBB2, MTF2, DENND4B, NGFR, FAM91A1, SPAG9, DEFA1B, AR, DTNA, MED13L, F13A1,
IGFBP6, UBXN2B, ZNF135, CAD, DNAJC7, NXF1, AXIN1, POLG, FBXW11, XRCC6, GRK5, CD151, KLK11, SUPT20H, FEZ2, TOMM70, SMAD5, PCGF2, TMCC1, MTMR6, EIF3C, FBXO7, RAB31, TSC22D3, PAPOLA,
PBX1, CIB1, DDX42, GRB2, SPP1, FYN, MAP2K3, PECAM1, ZNF160, USP8, SLC16A6, IFRD1, KDM5A, SERINC1, CAPN2, HBB, PYGB, ZMYND11, PFDN5, RPS6KA3, COPA, KDM3A, RNASE1, LAMB2, MAPRE1,
MACF1, UBQLN2, JOSD1, PRPF19, BMP2K, B4GALT2, ITGA6, USP7, TKT, CA12, MSL1, SGTA, ALDH3A2, S100A8, CAMSAP2, COA1, IDS, CXCR2, AGL, RHOA, ARPC2, IQGAP2, KRIT1, PDCD6, ATXN2L,
PRPSAP1, SRPK2, PPP1R3D, MSMO1, CCND2, SIVA1, BTG2, ERAL1, SGSH, SEC14L1, SYNM, PTK2B, STIP1, MED1, LMOD1, SMC1A, NALF2, SSH1, NDUFS3, ZNF117, LYN, TEP1, BRD8, HIPK1, ESR2,
ASNS, TNP1, TMT1A, ECI1, TCF3, NUTF2, KLHL9, UBE2C, KIAA0232, VDAC1, FBLN1, ASCC2, APBB1, HBA1, KLHL20, SF3B2, CSRP1, CTNNB1, DHCR7, NEDD8, ZNF592, DDX3X, SLC20A2, NAGLU, CLDN5,
TCF25, MPHOSPH6, LY6E, RAB3GAP1, ITGAV, COX4I1, TUBGCP4, MACROH2A1, FAM20B, ATP6V1C1, CLSTN1, EBP, IER3, IVL, ASXL1, CEP68, SLC7A5, PKP3, PTGDS, H2AX, YY1, RALA, BACH1, EIF3K, CBX6,
PRRC1, CREM, SERPINA4, GTF2E2, CACTIN, MCFD2, UBFD1, PSME2, PTPRN2, IMPDH2, HDAC1, PFN1, PDIA4, PARK7, EDNRA, SH3BGRL, ALDH1A3, SHMT1, CST3, RAD23A, CBLB, HNRNPAB, VEZF1, FASTK, PPP1R7,
RPS6KA1, TMEM97, VDAC2, GRAMD4, KMT2A, PACS2, PHLDB1, DNAJC8, LOX, AANAT, BCAS1, REEP1, ZNRF4, DES, PURA, ZNF143, CLIC1, RRM1, CASP6, ILRUN, PIP5K1C, MLXIP, GBE1, ADAR, AASDHPPT,
AKAP9, BNIP3, PKN2, N4BP2L1, NONO, ELN, DYNLT3, EIF4G1, SLC31A1, MBOAT7, DYNLL1, RRAS, TNRC6B, TEX28, ZMYND8, PCP4, UBA1, ACKR2, LPIN1, EPS8, ATG12, MKNK2, HNRNPA1, LRP1, STAT2,
P4HA1, BCL6, RCOR1, SORBS3, IL6ST, FGF3, PER1, EIF3B, TUBA1B, WNK1, GFUS, TBL1X, XPO6, HP, DDAH2, LPO, RTN4, WSB1, PBXIP1, STAT3, RRAGD, AHDC1, FHL1, ANGPT2, PTP4A1,
GRK3, POLR3D, TPM1, TENT4A, KHDRBS3, TPX2, LILRB3, PCLO, EFNB1, TARBP1, PPP1R12B, SKP1, FLNC, KARS1, RFC4, U2AF1, RAB4A, COPS7A, TNNT1, TMPRSS6, SEC23A, CASP10, KBTBD2, MTFR1, ATRIP,
HIF1A, DAD1, TIMM17B, COX11, AUH, RRAGA, ADM, CDKN2D, ALAS2, MSH6, HNRNPDL, CHST15, SIK3, ACAA1, STC1, SRPK1, CRYBG1, MAPT, MARF1, MAX, KRT10, PNN, RDX, SMAD1, TPP1,
SULT1A1, ATM, TOP3B, POU4F1, H2AZ2, GCAT, SEMA6A, IL6R, IL1R1, WDR82, PRMT1, PLPP3, MSI1, NFIL3, TSFM, EXOSC2, CCKAR, HPRT1, EPS15, PDLIM5, TCF20, BANF1, SRP14, XPO1, CYP2A7,
INSR, SPTSSA, RPP14, POM121, BRD2, GAA, SLC4A7, MATN2, GABARAP, CYP2A13, BRD3, NIPBL, URM1, ZFTRAF1, NFAT5, LMO4, EXT1, NCK2, BBX, UBE3C, ATP1B3, WNT4, RCE1, HCRT, TCF12,
IDH3G, ELK1, AOPEP, UGP2, MIA2, ABHD2, VCAN, CHUK, PIGB, PTN, ZYX, UBR4, MTHFD2, C17orf75, IGFBP2, OS9, BICD1, MYL9, DIDO1, CEBPD, IGFBP4, UBE3A, TNPO3, PALM2AKAP2, NEFH,
RPL18A, MVD, HNRNPC, LRP6, HSP90AA1, B4GALT1, CNN1, CEP350, FGFR1, FSCN1, MRC2, ACTG2, RAB11FIP5, ADIRF, GREB1, SLC25A1, IMPA1, PPT1, TPM2, CLTB, FSTL3, UBE2L3, CELF1, CHST3, GNB2,
ERF, PHGDH, BPTF, CCNT1, MTA1, DNAJA1, RANBP2, RAB1A, PPP1CC, G3BP1, DUSP3, ANK3, PLSCR1, RBCK1, VGF, PLIN2, ATP8A1, TERF1, PTPN11, AURKA, PTPRK, GOLGA2, COL7A1, PPP2CA, UBN1,
ATP2B1, ARRB2, HSPA4, PRKAB2, NFATC2IP, CCND3, CIRBP, TPI1, CLEC3B, AK4, EZH1, EFNA2, PPM1B, SMURF2, LLGL2, EIF1AX, TSLIG3A, UBA2, AKAP17A, TOPORS, GOLGA4, LARP4B, RUSC1, SOD1, GABARAPL2,
HRAS, STXBP3, DTYMK, FAAH, AGPAT1, STARD3, RASA1, CAPNS1, EEIG1, MOAP1, PIBF1, GPRC5A, CDC42, TULP3, KRT33A, PCOLCE, DDX6, ASGR2, MAGED2, TYRO3, MAST3, GP1BB, SEC24A, SUGP2, PGK1,
GDI2, TAF1, PFN2, ADD1, TP53BP1, IL23A, UGT2B15, TUBB4B, KIF21B, HAUS3, HOXC4, ILK, TFPI, TNPO1, HSPA1B, UPK3A, HBD, AMPD2, R3HCC1, COL16A1, PTEN, MAOB, ANKRD12, PPP6R1, RIT1,
TCTA, POLD4, SLC39A6, SLC35E2A, IGF1R, MPPE1, ACTR2, CHRND, HMGN4, RPA2, ENTPD4, BCAM, SEPTIN2, SMG1, STX10, TMEM87A, KDSR, CRKL, ATIC, DNAJC16, PDLIM4, DUSP8, TOMM20, EI24, PCMT1,
RRAS2, CASP8, HYAL2, NT5C2, CITED2, PIK3R1, ACTA1
